Organism: Homo sapiens
Source: Alliance of Genome Resources disease annotations
Evidence codes: IAGP association of genotype and phenotype; IEA electronic annotation; IGI genetic interaction

Associated genes (3):
- IQCB1 (IQ motif containing B1): implicated, IGI PMID:22183348; IGI PMID:21857984
- RPGR: implicated, IAGP PMID:10094550; IAGP PMID:9855162; IAGP PMID:12123547; 6 more | implicated via orthology, IEA based on Rpgr (Mmu), rpgra (Dre)
- RPGRIP1L (RPGRIP1 like): implicated, IAGP PMID:22183348

Disease: retinitis pigmentosa 3
A retinitis pigmentosa that has material basis in mutation in the RPGR gene on chromosome Xp11.
Identifier: DOID:0110414
Synonyms: choroidoretinal degeneration with retinal reflex in heterozygous women; Progressive retinal atrophy, X-linked, type 1; Progressive retinal atrophy, X-linked, type 2; retinitis pigmentosa 15; RP15; RP3
Parent terms: is a X-linked monogenic disease; is a retinitis pigmentosa
